Organism: Saccharomyces cerevisiae S288C
Source: Gene Ontology annotations
Aspect: molecular function
Evidence codes: IBA biological aspect of ancestor; IDA direct assay

Genes annotated directly (7):
- PZF1 (Pzf1p): enables, IDA PMID:2642897
- TFC1 (transcription factor TFIIIC subunit TFC1): contributes to, IDA PMID:2404611; IDA PMID:2649882
- TFC3 (transcription factor TFIIIC subunit TFC3): contributes to, IDA PMID:2404611; IDA PMID:2649882
- TFC4 (transcription factor TFIIIC subunit TFC4): contributes to, IDA PMID:2404611; IDA PMID:2649882
- TFC6 (transcription factor TFIIIC subunit TFC6): contributes to, IDA PMID:2404611; IDA PMID:2649882; IBA
- TFC7 (transcription factor TFIIIC subunit TFC7): contributes to, IDA PMID:2404611; IDA PMID:2649882
- TFC8 (transcription factor TFIIIC subunit TFC8): contributes to, IDA PMID:2404611; IDA PMID:2649882

GO term: RNA polymerase III type 1 promoter sequence-specific DNA binding
Binding to a sequence of DNA that is a part of a type 1 promoter that controls transcription by RNA polymerase III. Type 1 promoters are found in 5S rRNA genes, downstream of the transcription start site within the sequence of the mature RNA, and require TFIIIA for recognition.
Identifier: GO:0001002
Parent terms: is a RNA polymerase III cis-regulatory region sequence-specific DNA binding; is a 5S rDNA binding
